Gene set: GOBP_NEUTROPHIL_MEDIATED_IMMUNITY
Species: Homo sapiens
Database: MSigDB 2026.2.Hs, GO biological process
Description: neutrophil mediated immunity
Exact source: GO:0002446

Members (32):
WDR1, ADAM17, CARD9, VAMP7, DNASE1L3, F2, ARG1, KMT2E, SLC11A1, ELANE, ITGAM, IL6R, IL6, JAGN1, STXBP3, CTSG, STXBP2, DNASE1, TREM1, SPI1, ANXA3, FCAR, IRAK4, SYK, DAO,
AZU1, ACE, PLA2G1B, MPO, CD177, ITGB2, PCYOX1L
